# Secretory progenitor cell, Intestinal crypt

Organism: Mus musculus
Source: CellMarker 2.0
Tissue: Intestinal crypt
Condition: normal

Marker genes (2):
- Olfm4 (olfactomedin 4): experiment (PMID 32553763)
- Atoh1 (atonal bHLH transcription factor 1): experiment (PMID 32553763)

Papers: The Transcription Co-Repressors MTG8 and MTG16 Regulate Exit of Intestinal Stem Cells From Their Niche and Differentiation Into Enterocyte vs Secretory Lineages. Gastroenterology 2020 (PMID 32553763)
